Organism: Sus scrofa
Source: Gene Ontology annotations
Aspect: molecular function
Evidence codes: IEA electronic annotation

Genes annotated directly (2):
- YTHDF2 (YTH N6-methyladenosine RNA binding protein F2): enables, IEA
- YBX1 (Y-box binding protein 1): enables, IEA

GO term: C5-methylcytidine-containing RNA reader activity
A protein adaptor that recognizes and binds an RNA molecule modified by C5-methylcytidine.
Identifier: GO:0062153
Parent terms: is a protein-RNA adaptor activity
